Organism: Homo sapiens
Source: Harmonizome dataset DISEASES Text-mining Gene-Disease Association Evidence Scores
Set type: disease
Association: gene-disease associations from automated text-mining of biomedical literature
Measurement: association by text-mining

Genes (19):
STING1, PTPRS, LHX1, PTPRF, EPHA7, EPHB3, CYS1, EFNB2, EPHA4, LAX1, UCN, PAX8, HLA-G, GATA3, PAX2, LCK, TOP1, ACHE, TG

Gene set: ureterocele
OMIM mapping confirmed by DO. [LS]. (Human Disease Ontology, DOID_4022)
